GO term: acyltransferase activity, transferring groups other than amino-acyl groups
Species: Candida albicans SC5314
Database: Gene Ontology annotations
Description: Catalysis of the transfer of an acyl group, other than amino-acyl, from one compound (donor) to another (acceptor).
Identifier: GO:0016747
Synonyms: transferase activity, transferring acyl groups other than amino-acyl groups
Parent terms: is a acyltransferase activity
Child terms with annotated genes: acetyl-CoA C-acyltransferase activity (4); fatty acid synthase activity (2); 3-oxoacyl-[acyl-carrier-protein] synthase activity (1); glycerol-3-phosphate O-acyltransferase activity (2); sterol O-acyltransferase activity (1); fatty acid elongase activity (3); carnitine O-acyltransferase activity (3); acetyltransferase activity (48); palmitoyltransferase activity (8); acylglycerol O-acyltransferase activity (3); serine O-acyltransferase activity (1); malonyltransferase activity (2); succinyltransferase activity (2); lipoyltransferase activity (1); myristoyltransferase activity (1); protein-cysteine S-acyltransferase activity (6); glucosaminyl-phosphatidylinositol O-acyltransferase activity (1); lipoyl(octanoyl) transferase activity (2); phospholipid:diacylglycerol acyltransferase activity (1); 1-acylglycerophosphocholine O-acyltransferase activity (2); sphingosine N-acyltransferase activity (2); lysophospholipid acyltransferase activity (6); glycero-3-phosphocholine acyltransferase activity (1); peptide butyryltransferase activity (1); protein N-acyltransferase activity (26); NAD-dependent protein lysine deacylase activity (5)
Aspect: molecular function
Evidence codes: IBA biological aspect of ancestor; IEA electronic annotation

Genes annotated directly (2):
- CAALFM_C306490WA (acetyltransferase): enables, IBA
- GUP1 (O-acyltransferase): enables, IBA

Genes annotated directly: enables, IEA (21):
CAALFM_C111610CA CAALFM_C114500CA CAALFM_C201570WA CAALFM_C209070CA CAALFM_C303760WA CAALFM_C401760WA CAALFM_CR04240CA CAALFM_CR06310WA CAALFM_CR06770CA CAALFM_CR10400WA CEM1 ERG10 FOX3 HPA2 LRO1 NAA20 NAT4 NAT5 POT1 POT1-2 SPT10

Further genes annotated to more specific terms (69):
- ACT1 (actin)
- AKR1 (palmitoyltransferase)
- ARE2 (sterol acyltransferase)
- ARP4 (Arp4p)
- ATF1 (Atf1p)
- C3_03130C_A
- CAALFM_C102740CA (uncharacterized protein)
- CAALFM_C103180WA (lipoyl(octanoyl) transferase)
- CAALFM_C103920CA (palmitoyltransferase)
- CAALFM_C206040CA (N-acetyltransferase)
- CAALFM_C208690CA (uncharacterized protein)
- CAALFM_C302840WA (RNA-binding protein)
- CAALFM_C302850CA (alcohol O-acetyltransferase)
- CAALFM_C305280CA (uncharacterized protein)
- CAALFM_C306990WA (palmitoyltransferase)
- CAALFM_C407210WA (uncharacterized protein)
- CAALFM_C501440CA (palmitoyltransferase)
- CAALFM_C600490WA (carboxylic ester hydrolase)
- CAALFM_C602900CA (putative lipoate--protein ligase)
- CAALFM_C701480WA (palmitoyltransferase)
- CAALFM_C704090CA (uncharacterized protein)
- CAALFM_CR00870CA (palmitoyltransferase)
- CAALFM_CR08640CA (serine C-palmitoyltransferase)
- CAT2 (carnitine O-acetyltransferase)
- CTN1 (carnitine O-acetyltransferase)
- CTN3 (carnitine O-acetyltransferase)
- EAF3 (Eaf3p)
- EAF6 (Eaf6p)
- EAF7 (Eaf7p)
- ECO1
- EPL1 (Epl1p)
- ESA1 (NuA4 histone acetyltransferase complex catalytic subunit)
- FAS1 (tetrafunctional fatty acid synthase subunit)
- FAS2 (trifunctional fatty acid synthase subunit)
- FEN1 (fatty acid elongase)
- FEN12 (fatty acid elongase)
- GCN5 (histone acetyltransferase)
- GNA1 (glucosamine 6-phosphate N-acetyltransferase)
- GPC1
- GWT1 (glucosaminyl-phosphotidylinositol O-acyltransferase)
- HAT1 (histone acetyltransferase catalytic subunit)
- HAT2 (Hat2p)
- HEM1 (5-aminolevulinate synthase)
- HST1 (histone deacetylase)
- HST2 (histone deacetylase)
- HST3 (NAD-dependent histone deacetylase)
- KGD2 (alpha-ketoglutarate dehydrogenase)
- LAC1 (Lac1p)
- LAG1 (sphingosine N-acyltransferase)
- LAT1 (dihydrolipoyllysine-residue acetyltransferase)
- LCB2 (serine C-palmitoyltransferase)
- LPT1 (lysophospholipid acyltransferase)
- MCT1
- MET2 (homoserine O-acetyltransferase)
- NBN1 (histone acetyltransferase)
- NGS1 (Ngs1p)
- NMT1 (glycylpeptide N-tetradecanoyltransferase)
- RTT109 (H3 histone acetyltransferase)
- SAS2 (Sas2p)
- SAS3 (Sas3p)
- SCT1 (bifunctional glycerol-3-phosphate/glycerone-phosphate O-acyltransferase)
- SCT2 (bifunctional glycerol-3-phosphate/glycerone-phosphate O-acyltransferase)
- SIR2 (Sir2p)
- SLC1 (1-acylglycerol-3-phosphate O-acyltransferase)
- SWC4 (Swc4p)
- TAZ1 (lysophosphatidylcholine acyltransferase)
- TRA1 (histone acetyltransferase)
- VID21 (Vid21p)
- YAF9 (Yaf9p)
